# C-X-C motif chemokine 12 receptor activity

Organism: Mus musculus
Source: Gene Ontology annotations
Aspect: molecular function
Evidence codes: ISO sequence orthology; ISS sequence or structural similarity

Combining with the C-X-C motif chemokine 12 (CXCL12) and transmitting the signal from one side of the membrane to the other to initiate a change in cell activity.

Genes annotated directly (1):
- Cxcr4 (C-X-C motif chemokine receptor 4): enables, ISS; ISO

Identifier: GO:0038147
Synonyms: CXCL12 receptor activity; stromal cell-derived factor-1 receptor activity
Parent terms: is a C-X-C chemokine receptor activity
